GO term: hair follicle cell proliferation
Species: Homo sapiens
Database: Gene Ontology annotations
Description: The multiplication or reproduction of hair follicle cells, resulting in the expansion of a cell population.
Identifier: GO:0071335
Parent terms: is a cell population proliferation
Aspect: biological process
Evidence codes: IEA electronic annotation

Genes annotated directly (2):
- RHBDF2 (rhomboid 5 homolog 2): involved in, IEA
- DLX3 (distal-less homeobox 3): involved in, IEA
